Organism: Danio rerio
Source: ZFIN single-gene phenotypes, by affected structure or process
Aspect: biological process

Genes whose perturbation gives this phenotype (18):
- adamts16 (ADAM metallopeptidase with thrombospondin type 1 motif, 16): (disrupted) AB + MO2-adamts16 ZDB-PUB-180407-9; (disrupted) AB + MO1-adamts16 ZDB-PUB-180407-9
- eftud2 (elongation factor Tu GTP binding domain containing 2): (disrupted) eftud2<mw704/mw704> ZDB-PUB-150630-11
- emx2 (empty spiracles homeobox 2): (decreased process quality) AB + CRISPR8-emx2 ZDB-PUB-230226-47
- foxc1a (forkhead box C1a): (arrested) WT + MO1-foxc1a + MO2-foxc1a ZDB-PUB-110523-23
- foxd3 (forkhead box D3): (decreased occurrence) foxd3<zdf10/zdf10>; vu234Tg; z200Tg ZDB-PUB-200129-9
- fzd8a (frizzled class receptor 8a): (delayed) fzd8a<sdu7/sdu7> ZDB-PUB-180609-9
- hspa8 (heat shock protein 8): (disrupted) hspa8<hi138Tg/hi138Tg> ZDB-PUB-221229-3
- lamb1a (laminin subunit beta 1a): (decreased process quality) lamb1a<m189/m189> ZDB-PUB-110628-37
- mab21l2 (mab-21-like 2): (disrupted) mab21l2<mw715/mw715> ZDB-PUB-241027-7; (decreased occurrence) mab21l2<au10/au10> (AB) ZDB-PUB-190501-7; (disrupted) mab21l2<mw702/mw702> ZDB-PUB-221229-3
- ntn1a (netrin 1a): (decreased occurrence) ntn1a<nni1/nni1> ZDB-PUB-190605-12; (decreased occurrence) AB + MO5-ntn1a ZDB-PUB-190209-12; (decreased occurrence) WT + MO5-ntn1a ZDB-PUB-190605-12
- paf1 (PAF1 homolog, Paf1/RNA polymerase II complex component): (decreased occurrence) paf1<z24/z24>; vu234Tg; z200Tg ZDB-PUB-200129-9
- pax2a (paired box 2a): (decreased process quality) pax2a<tu29a/tu29a> ZDB-PUB-110628-37
- pitx2 (paired-like homeodomain 2): (arrested) WT + MO1-pitx2 ZDB-PUB-110523-23
- rarga (retinoic acid receptor gamma a): (disrupted) WT + MO1-rarga + MO3-rarga ZDB-PUB-191212-12; (disrupted) WT + MO1-rarga ZDB-PUB-191212-12; (disrupted) WT + MO3-rarga ZDB-PUB-191212-12
- rerea (arginine-glutamic acid dipeptide (RE) repeats a): (decreased process quality) rerea<tb210/tb210> (AB/TL) ZDB-PUB-221229-4
- slbp (stem-loop histone mRNA binding protein): (decreased occurrence) WT + MO1-slbp ZDB-PUB-190130-16; (disrupted) WT + MO1-slbp ZDB-PUB-190130-16; (decreased occurrence) slbp<ty77e/ty77e> ZDB-PUB-190130-16; 1 more
- tfap2a (transcription factor AP-2 alpha): (decreased occurrence) tfap2a<ts213/ts213>; vu234Tg; z200Tg ZDB-PUB-200129-9
- tln1 (talin 1): (disrupted) tln1<hi3093Tg/hi3093Tg> ZDB-PUB-160917-5

Phenotype: closure of optic fissure
The closure of the temporary ventral gap in the optic cup that contributes to its shaping.
Identifier: GO:0061386
Parent terms: is a morphogenesis of an epithelial sheet; part of optic cup morphogenesis involved in camera-type eye development
